microRNA set: HIST1H3B
Species: Homo sapiens
Database: miEAA, NPInter mature

microRNAs (28):
hsa-miR-106a-3p, hsa-miR-106b-3p, hsa-miR-1276, hsa-miR-134-5p, hsa-miR-146a-3p, hsa-miR-151a-3p, hsa-miR-17-3p, hsa-miR-193b-3p, hsa-miR-208a-3p, hsa-miR-208b-3p, hsa-miR-20a-3p, hsa-miR-20b-3p, hsa-miR-23a-3p, hsa-miR-3118, hsa-miR-3164, hsa-miR-3909, hsa-miR-4251, hsa-miR-499a-3p, hsa-miR-519d-3p, hsa-miR-520g-3p, hsa-miR-520h, hsa-miR-526b-3p, hsa-miR-548n, hsa-miR-548t-5p, hsa-miR-652-3p,
hsa-miR-760, hsa-miR-877-3p, hsa-miR-93-3p
